Gene set: SCF/FBXO11 Complex
Species: Homo sapiens
Database: Enrichr library Elsevier Pathway Collection
Set type: genes taking part in a curated pathway
Resource: http://www.transgene.ru/disease-pathways/

Genes (12):
- TP53 (tumor protein p53)
- SNAI1 (snail family transcriptional repressor 1)
- CUL1 (cullin 1)
- CDH1 (cadherin 1)
- FBXO11 (F-box protein 11)
- TWIST1 (twist family bHLH transcription factor 1)
- SKP1 (S-phase kinase associated protein 1)
- NEDD8 (NEDD8 ubiquitin like modifier)
- CAND1 (cullin associated and neddylation dissociated 1)
- DTL (denticleless E3 ubiquitin protein ligase adapter)
- RBX1 (ring-box 1)
- PRKD1 (protein kinase D1)
